# MP_ABNORMAL_SCHWANN_CELL_PHYSIOLOGY

Organism: Mus musculus
Source: MSigDB 2026.2.Mm, Mammalian Phenotype Ontology

any functional anomaly of the cells which form the insulating myelin sheaths of peripheral axons

Members (8):
Chst14, Dhtkd1, Egr2, Gjb1, Itga7, Mpz, Pmp22, Sox10

Exact source: MP:0011904
